multi-organism reproductive process
Homo sapiens, Harmonizome dataset GO Biological Process Annotations 2015

A biological process that directly contributes to the process of producing new individuals, involving another organism. (Gene Ontology, GO_0044703)

Link: http://amigo.geneontology.org/amigo/term/GO:0044703
Set type: biological process

Genes (137):
- FOSB (FosB proto-oncogene, AP-1 transcription factor subunit)
- ADM (adrenomedullin)
- PPP1R1B (protein phosphatase 1 regulatory inhibitor subunit 1B)
- ADCYAP1 (adenylate cyclase activating polypeptide 1)
- CLIC5 (CLIC family member 5)
- TEAD3 (TEA domain transcription factor 3)
- CLDN4 (claudin 4)
- FOS (Fos proto-oncogene, AP-1 transcription factor subunit)
- PSG6 (pregnancy specific beta-1-glycoprotein 6)
- EIF4H (eukaryotic translation initiation factor 4H)
- INSL4 (insulin like 4)
- ADRA2A (adrenoceptor alpha 2A)
- RLN1 (relaxin 1)
- STS (steroid sulfatase)
- GNRH1 (gonadotropin releasing hormone 1)
- NR3C1 (nuclear receptor subfamily 3 group C member 1)
- PRL (prolactin)
- AMBP (alpha-1-microglobulin/bikunin precursor)
- MBD2 (methyl-CpG binding domain protein 2)
- PSG5 (pregnancy specific beta-1-glycoprotein 5)
- RLN2 (relaxin 2)
- UCN (urocortin)
- SEMG1 (semenogelin 1)
- UCP2 (uncoupling protein 2)
- IGF2 (insulin like growth factor 2)
- OXTR (oxytocin receptor)
- GRIN1 (glutamate ionotropic receptor NMDA type subunit 1)
- SPHK1 (sphingosine kinase 1)
- IL1RN (interleukin 1 receptor antagonist)
- FOSL2 (FOS like 2, AP-1 transcription factor subunit)
- ADIPOR2 (adiponectin receptor 2)
- ADRA2B (adrenoceptor alpha 2B)
- SMCP (sperm mitochondria associated cysteine rich protein)
- APP (amyloid beta precursor protein)
- VGF (VGF nerve growth factor inducible)
- DHODH (dihydroorotate dehydrogenase (quinone))
- FSHB (follicle stimulating hormone subunit beta)
- PI3 (peptidase inhibitor 3)
- LNPEP (leucyl and cystinyl aminopeptidase)
- TGFB3 (transforming growth factor beta 3)
- NPPA (natriuretic peptide A)
- OVGP1 (oviductal glycoprotein 1)
- P2RX1 (purinergic receptor P2X 1)
- FOSL1 (FOS like 1, AP-1 transcription factor subunit)
- PSG9 (pregnancy specific beta-1-glycoprotein 9)
- COL16A1 (collagen type XVI alpha 1 chain)
- AVP (arginine vasopressin)
- HEXB (hexosaminidase subunit beta)
- PSG2 (pregnancy specific beta-1-glycoprotein 2)
- TAC1 (tachykinin precursor 1)
- PTEN (phosphatase and tensin homolog)
- CRHBP (corticotropin releasing hormone binding protein)
- PTHLH (parathyroid hormone like hormone)
- ABAT (4-aminobutyrate aminotransferase)
- STAT5B (signal transducer and activator of transcription 5B)
- APLP2 (amyloid beta precursor like protein 2)
- IGFBP2 (insulin like growth factor binding protein 2)
- MTNR1A (melatonin receptor 1A)
- PSG11 (pregnancy specific beta-1-glycoprotein 11)
- SCGB1A1 (secretoglobin family 1A member 1)
- PSG7 (pregnancy specific beta-1-glycoprotein 7)
- PSG4 (pregnancy specific beta-1-glycoprotein 4)
- THBD (thrombomodulin)
- PRLHR (prolactin releasing hormone receptor)
- TAC3 (tachykinin precursor 3)
- MAPK8IP2 (mitogen-activated protein kinase 8 interacting protein 2)
- EDDM3A (epididymal protein 3A)
- CRHR1 (corticotropin releasing hormone receptor 1)
- DMRTA1 (DMRT like family A1)
- CD38 (CD38 molecule)
- AGT (angiotensinogen)
- AVPR1A (arginine vasopressin receptor 1A)
- PSG3 (pregnancy specific beta-1-glycoprotein 3)
- BCL2 (BCL2 apoptosis regulator)
- PLA2G4C (phospholipase A2 group IVC)
- DRD1 (dopamine receptor D1)
- NHLH2 (nescient helix-loop-helix 2)
- SELENOP (selenoprotein P)
- GNAQ (G protein subunit alpha q)
- LEP (leptin)
- CREBRF (CREB3 regulatory factor)
- RAMP2 (receptor activity modifying protein 2)
- AQP2 (aquaporin 2)
- PSG1 (pregnancy specific beta-1-glycoprotein 1)
- B4GALT1 (beta-1,4-galactosyltransferase 1)
- NAMPT (nicotinamide phosphoribosyltransferase)
- STAT3 (signal transducer and activator of transcription 3)
- ENDOU (endonuclease, poly(U) specific)
- IL4 (interleukin 4)
- OR2H2 (olfactory receptor family 2 subfamily H member 2)
- PGF (placental growth factor)
- IDO1 (indoleamine 2,3-dioxygenase 1)
- SEMG2 (semenogelin 2)
- COMT (catechol-O-methyltransferase)
- PTGFR (prostaglandin F receptor)
- NPAS3 (neuronal PAS domain protein 3)
- NPAS1 (neuronal PAS domain protein 1)
- IL12B (interleukin 12B)
- CAD (carbamoyl-phosphate synthetase 2, aspartate transcarbamylase, and dihydroorotase)
- PAPPA (pappalysin 1)
- GIP (gastric inhibitory polypeptide)
- ACR (acrosin)
- NRK (Nik related kinase)
- CRH (corticotropin releasing hormone)
- EPYC (epiphycan)
- MAFF (MAF bZIP transcription factor F)
- TBXT (T-box transcription factor T)
- DRD5 (dopamine receptor D5)
- TGFB1 (transforming growth factor beta 1)
- STAT5A (signal transducer and activator of transcription 5A)
- THRA (thyroid hormone receptor alpha)
- TH (tyrosine hydroxylase)
- CYP11A1 (cytochrome P450 family 11 subfamily A member 1)
- HFE (homeostatic iron regulator)
- EPN1 (epsin 1)
- ADRA2C (adrenoceptor alpha 2C)
- DDO (D-aspartate oxidase)
- DBH (dopamine beta-hydroxylase)
- RARA (retinoic acid receptor alpha)
- ETS1 (ETS proto-oncogene 1, transcription factor)
- NCOA1 (nuclear receptor coactivator 1)
- TNP1 (transition protein 1)
- UMPS (uridine monophosphate synthetase)
- UPRT (uracil phosphoribosyltransferase homolog)
- HPGD (15-hydroxyprostaglandin dehydrogenase)
- OXT (oxytocin/neurophysin I prepropeptide)
- FUOM (fucose mutarotase)
- THRB (thyroid hormone receptor beta)
- SULT1E1 (sulfotransferase family 1E member 1)
- BYSL (bystin like)
- TFCP2L1 (transcription factor CP2 like 1)
- HSD11B2 (hydroxysteroid 11-beta dehydrogenase 2)
- RHOXF1 (Rhox homeobox family member 1)
- UBE2Q1 (ubiquitin conjugating enzyme E2 Q1)
- AQP4 (aquaporin 4)
- CORIN (corin, serine peptidase)
- TNP2 (transition protein 2)
